Organism: Homo sapiens
Source: Harmonizome dataset PFOCR Pathway Figure Associations 2024
Set type: pathway
Association: protein-pathway associations extracted from figures in published literature
Measurement: association by literature curation

Genes (20):
- USP15 (ubiquitin specific peptidase 15)
- SKP2 (S-phase kinase associated protein 2)
- TRAF6 (TNF receptor associated factor 6)
- CBL (Cbl proto-oncogene)
- USP25 (ubiquitin specific peptidase 25)
- PTEN (phosphatase and tensin homolog)
- USP47 (ubiquitin specific peptidase 47)
- FBXW7 (F-box and WD repeat domain containing 7)
- GCA (grancalcin)
- MYC (MYC proto-oncogene, bHLH transcription factor)
- USP6 (ubiquitin specific peptidase 6)
- SIAH2 (siah E3 ubiquitin protein ligase 2)
- LRSAM1 (leucine rich repeat and sterile alpha motif containing 1)
- PML (PML nuclear body scaffold)
- DYRK2 (dual specificity tyrosine phosphorylation regulated kinase 2)
- USP10 (ubiquitin specific peptidase 10)
- LZTR1 (leucine zipper like post translational regulator 1)
- ULK1 (unc-51 like autophagy activating kinase 1)
- USP7 (ubiquitin specific peptidase 7)
- USP9X (ubiquitin specific peptidase 9 X-linked)

Gene set: PMC11214299__F3
Exploiting the potential of the ubiquitin-proteasome system in overcoming tyrosine kinase inhibitor resistance in chronic myeloid leukemia (Pathway Figure Optical Character Recognition, )
Study: PMC11214299
Link: https://pfocr.wikipathways.org/figures/PMC11214299__F3.html
